molybdate ion transmembrane transporter activity
Homo sapiens, Gene Ontology annotations

Enables the transfer of molybdate (MoO4 2-) ions from one side of a membrane to the other. Molybdate is the bivalent anion derived from molybdic acid.

Identifier: GO:0015098
Synonyms: molybdate transporter activity
Parent terms: is a transmembrane transporter activity
Aspect: molecular function
Evidence codes: IDA direct assay; IEA electronic annotation

Genes annotated directly (1):
- SLC61A1 (solute carrier family 61 member 1): enables, IDA PMID:21464289; IEA
